Organism: Danio rerio
Source: FishEnrichr library GO Biological Process GeneRIF Predicted zscore
Set type: genes predicted for the term from their co-expression with genes already linked to it

Genes (57):
- myo1cb (myosin Ic, paralog b)
- wls (Wnt ligand secretion mediator)
- epha4a (eph receptor A4a)
- lamb1a (laminin subunit beta 1a)
- tp53bp2a (tumor protein p53 binding protein, 2a)
- ybx1 (Y box binding protein 1)
- zeb1b (zinc finger E-box binding homeobox 1b)
- net1 (neuroepithelial cell transforming 1)
- rab11a (RAB11a, member RAS oncogene family)
- iars1 (isoleucyl-tRNA synthetase 1)
- pard6gb (par-6 family cell polarity regulator gamma b)
- ephb4a (eph receptor B4a)
- cav1 (caveolin 1)
- myh10 (myosin, heavy chain 10, non-muscle)
- ephb4b (eph receptor B4b)
- ctnnb2 (catenin, beta 2)
- hars (histidyl-tRNA synthetase)
- yap1 (Yes1 associated transcriptional regulator)
- ewsr1a (EWS RNA binding protein 1a)
- col4a6 (collagen, type IV, alpha 6)
- inppl1a (inositol polyphosphate phosphatase like 1a)
- atp2a1 (ATPase sarcoplasmic/endoplasmic reticulum Ca2+ transporting 1)
- cemip2 (cell migration inducing hyaluronidase 2)
- krt8 (keratin 8)
- col2a1b (collagen, type II, alpha 1b)
- rpl5a (ribosomal protein L5a)
- col18a1a (collagen type XVIII alpha 1 chain a)
- cd2ap (CD2 associated protein)
- cdon (cell adhesion associated, oncogene regulated)
- col4a5 (collagen type IV alpha 5 chain)
- plxnb2a.1 (plexin b2a, tandem duplicate 1)
- plod1a (procollagen-lysine, 2-oxoglutarate 5-dioxygenase 1a)
- col1a1b (collagen, type I, alpha 1b)
- gsk3ba (glycogen synthase kinase 3 beta, genome duplicate a)
- fzd2 (frizzled class receptor 2)
- ddx46 (DEAD-box helicase 46)
- csnk1da (casein kinase 1, delta a)
- rock2a (rho-associated, coiled-coil containing protein kinase 2a)
- gas6 (growth arrest specific 6)
- scrib (scribble planar cell polarity protein)
- ajuba (ajuba LIM protein)
- tfap2a (transcription factor AP-2 alpha)
- dtnba (dystrobrevin, beta a)
- jam3b (junctional adhesion molecule 3b)
- col12a1a (collagen, type XII, alpha 1a)
- vdac2 (voltage-dependent anion channel 2)
- akt2 (AKT serine/threonine kinase 2)
- ackr3b (atypical chemokine receptor 3b)
- amotl2a (angiomotin like 2a)
- sulf1 (sulfatase 1)
- irf6 (interferon regulatory factor 6)
- cdh2 (cadherin 2, type 1, N-cadherin (neuronal))
- vangl2 (VANGL planar cell polarity protein 2)
- gna13a (G protein subunit alpha 13a)
- gpc4 (glypican 4)
- fgfr2 (fibroblast growth factor receptor 2)
- dusp6 (dual specificity phosphatase 6)

Gene set: protein localization to endosome (GO:0036010)
